mmu-miR-7658-3p
Mus musculus, DIANA-TarBase v9

Targets supported by HITS-CLIP (1):
- Ggnbp2 (gametogenetin binding protein 2)
